# Brd2 (bromodomain containing 2)

Organism: Mus musculus
Source: ChIP-Atlas target genes
Method: ChIP-seq peaks within 1 kb of the transcription start site, averaged over public experiments; at most 1,000 genes are listed

Genes ranked by mean peak score (1000):
Lrp6 Anp32e Sf3b3 Cog4 Tatdn3 Nsl1 Chek1 Ndufc2 Cdc5l Snrpb Rpl18a Mcu Rpl26 Rpl7l1 Krr1 Smim30 Copg1 Ndufb1 Cpsf2 Bacc1 Gsta4 Nfyc Asmt Dot1l Zwilch
Rpl4 Mtg1 Dync2i2 Rps3a1 Zfp869 Ywhae Gtf3c5 Ube3b Kctd10 Prdm9 Pcif1 Gosr1 Naca Cdk5rap1 Rsrc2 Kntc1 Crebzf Mrpl3 Luc7l2 Erdr1x Rps7 Zfp868 Ints14 Rps15 Yeats4
Rps28 Ndufa7 Katna1 Rbbp5 Ddx39b Brk1 Kat6a Rnpc3 Epc1 Pole4 Rpl29 Ppp1r8 Rpl11 Atf4 Rbm39 Eef1akmt2 Rpl13 Acp2 Alkbh3 Dhx9 Hnrnpm Gtf3c3 Mrpl48 Ulk1 Ncoa4
Rps6 Rpl17 Usp21 Eef1ece2 Eef1akmt4 Alg3 Snw1 Rpl5 Trmo Tep1 Ufc1 Atp5mc2 Nagk Rbm19 Cdkal1 Sfswap Cnot10 Rps14 Tmco1 Rps17 Ncapd2 Mrpl51 Psmg3 Mrpl39 Gadd45gip1
Ss18 Rpl32 Raf1 Ubac2 Anapc1 Rps10 Rrp15 Pradc1 Cct7 Taf6 Cnpy4 Tango6 Vps52 Rps18 Ensa Katnb1 Rps29 Spns1 Ehmt1 Zkscan1 Polr2m Pbld2 Hnrnph3 Rnf220 Rhbdd3
Ewsr1 Agk Ercc6l2 Ndufs3 Kbtbd4 Mrpl11 Hexim2 Snrnp27 Nploc4 Tgds Hemk2 Rmi1 Hnrnpk Zfp433 Gm32687 Rpf1 Nfu1 Srp68 Poldip3 Alg8 Mrpl9 Eif3d Cwc22 Tmem209 Ssmem1
Zfp866 Rps8 Tefm Spg11 Sart1 Xpc Lsm3 Slc25a26 Sugp1 Mau2 Nsfl1c Champ1 Dynlt2a2 Dynlt2a3 Tsr1 Rps20 Srfbp1 Iws1 Cops4 Cacybp Dohh Gabpb2 Strip1 Isca1 Rft1
Oasl1 Uspl1 Sub1 Ptcd2 Mrps27 Ncapg Tyw5 Maip1 Tmem242 Sphk2 Rpl18 Rabep1 Rps13 Rps19 Tcerg1 Urgcp Insig2 Atp13a1 Emc4 Drc8 Sgsm2 Septin2 Hdlbp Rpl6 Rps4x
Mrpl1 Ddx55 Zfp119a Snrpe Rps23 Ccdc57 Phb2 Emg1 Smg5 Fam8a1 Nop58 Tm2d1 Dhx15 Rps15a Mtf2 Rpl34-ps1 Rpl34 Mcm5 Rps3 Rpl8 Eed Med1 Sp1 Hnrnpc Zfp959
Dhx30 Ermardl2 Rpl31 Sec62 Rpsa Zfp207 Csde1 Serbp1 Nmt1 Rpap1 Cdk12 Eif3b Rpl38 Rpl37a Psmd4 Mrps7 Gga3 Tpgs1 Hnrnpa0 Tcte3 Tollip Washc4 Txnl4b Dhx38 Srp19
Lrriq3 Fpgt 1110038F14Rik Supt7l Slc4a1ap Ptcd3 Polr1a Ncstn Copa Rpl27a Dhodh Pcid2 Cul4a Mphosph10 Mcee Cse1l Sumf1 Fubp1 Dnajb4 Uhmk1 Vma12 Poldip2 Tank Top3b Mrps35
Smc3 Cul5 Rpl35a Micos10 Iqcg Trip11 Rpl7a Med22 Eif3a Usp38 Anapc10 Abce1 Tma16 Ermardl1 Rpl27 Lin9 C87436 Rptor Rbm15 Cox10 Btbd8 Wbp11 BC049715 Selenot Sin3b
Mtif2 Pum1 Srcap Aar2 Commd8 Mrps11 Mrpl46 Commd1 Mysm1 Nucks1 Faf2 Rpl37 Zfp119b Trap1 Bbs2 Ybey Mcm3ap Fam204a Rpl15 Nkiras1 Ube2l3 Zfp638 Mrps18a Med28 Mrfap1
Mnat1 Actr3 Sspn Chtop Tbc1d7 Slirp Nrp Alkbh1 Uqcrh Lrrc41 Trit1 Ptpa Crat Mre11a Ankrd49 Mrpl21 Ighmbp2 Eif4b Zfp143 Zfp11 Atp5f1b Ndufs4 Taf1d Bkgd Rpl35
Gpr155 Mbtps2 Ythdf2 Cacul1 Ccm2 Hsd17b12 Rpl19 Lin7c Gins4 Eral1 Pigq Rala Ppp2r2a Zcchc4 Pcbp1 Vmac Ndufa11 Rpl7 Ino80d Bcl2l13 Opa1 Kdm5a Lrrc47 Rbm14 Gm21992
Kif20a Brd8 Dido1 Rps21 Srek1ip1 Cwc27 Nudt15 Rps26 Rps27a Clhc1 Pank4 Kansl1 Nsrp1 Hmgxb4 Nup62 Il4i1b Atf5 Rbm8a Prrc2a Atp2c1 Hspa9 Srsf6 Wdr77 Atp5pb Mrpl45
Ppp4r3b Ddx1 Mrpl27 Eme1 Ubb Nucleolin Nrf1 B230219D22Rik Rpl9 Lias Dynlt1b Cspp1 Cops5 Srp54c Srp54b Selenof Hs2st1 Ddx23 Cct4 Hnrnpul1 Med4 Adprs Ermard Zranb2 Ranbp3
Sem1 Zmpste24 Mettl25 Ccdc59 Rbm5 Rpl24 Rpl10a Spg7 Eif4e2 Ints12 Gstcd Mettl9 Rack1 Vps25 Klhl20 Ttc17 Psmb5 U2surp Nvl Zkscan8 Psmd5 Psmb7 Ppil4 Prmt2ip Pex3
Adat2 Dars1 Rpl28 Zc3hc1 Rnf6 Mrpl58 Topors Tzmp1 Atp6v0a1 Hnrnpa3 Mtmr2 Tm9sf4 Rbl1 Nob1 Ptma Myef2 Zfp518a Pcnp Ptpmt1 Sltm Exosc10 Smim10l1 Ccdc174 Cct2 Rraga
Styxl1 Mdh2 Dpy30 Rprd2 Uqcrb Tbc1d14 Ramacl Psph Cct6a Dtwd2 Mettl16 C330018D20Rik Farsa Taf12 Tmem80 Lman1 Deaf1 Heatr6 Utp20 Fam98b Tnrc6c Smndc1 Arl6ip4 Cradd Rpl36
Gtf3c6 Bclaf1 Fnbp4 Btf3 Rpl23 Atp5mj Cipc Eif5 Mrpl12 Peli1 Sec22b Qrich1 Aga Ddx17 Rnf169 Tyw3 Cryz Coq9 Ciapin1 Mkrn3 Psmf1 Prpf3 Ate1 Taco1 Dnaja3
Raly Kat8 Tab1 Nipsnap2 Psmd12 Ergic2 Hjurp A730008H23Rik Cct5 Atpsckmt Ccdc91 Arfgap2 Wdr82 Sap130 Cks2 Zc3h6 Fundc2 Ints7 Dtl Eif3e Chchd2 Nelfb Ndufa9 Myl12a Abl2
Ube3a Pcm1 Immt Psmb4 Apc Mrpl44 Gpatch3 Trip4 Psmb2 Wnk1 Ckap2 Mcl1 Map2k2 Jtb Ppp1r10 Dnajc11 Ino80 1110004F10Rik Rab30 Rbm12b2 Asxl2 Mybbp1a Tada3 Arpc4 Exosc2
Npm1 Sec13 Nop53 Mtch2 Abhd10 Mrps9 Cr1l Snrnp70 Abraxas2 Rbx1 Mpdu1 Kif5b Ddx39a Mrps18b Supt5 Fancl Eif4e Psmd14 Ift56 Kctd18 Rpain Ndufc1 Srsf1 Map1lc3b Dcaf15
Zfat Acyp2 Trp53rkb Txndc15 Rpl13a Cnbp Snu13 Chrac1 Rpn1 Pccb Zzz3 Tlk2 Ssbp1 Etaa1 Gatb Casd1 Mrps31 Rplp2 Mrpl37 Cyb5rl Oxa1l Zfp445 Sppl2a Bcas2 Mrpl35
Tnrc6a Spc24 Capza1 Zfp871 Esco1 Tubd1 Rps6kb1 Mmaa Snrpd1 Nol7 Dis3l Sf3b1 Fbxl5 Xrcc4 Tmem167 Abcb7 Mphosph6 Vps33a Bloc1s6 Ankrd13c Mettl22 Pbrm1 Dpy19l4 Taf4 Ccnt2
Arf1 Spdl1 Denr Them4 Gpbp1 Atxn7l3b Usp53 Wdr11 Tmem126b Rpl3 Etfbkmt Mrpl30 Mitd1 Flcn Scfd1 Rnf26 Ska3 Phkb Mrpl57 Itfg1 Aars2 Uqcc2 Zc3h4 Nek4 Pnisr
Mrpl10 Lrrc46 Fam149b Ecd E2f3 Rbm12b1 Tia1 Trmt10a Mttp Usp48 Thap1 Ccdc43 Polr2a Fbxw2 Rps27l Xrcc5 Kxd1 BC004004 Mettl3 Taf1c Tssk6 Ndufa13 Nubp1 Mmadhc Zfp617
Wdr76 Mfap1a Thrap3 Srek1 Puf60 Eef1g Prmt5 Zfp26 Wdr43 Gpatch4 Hlcs Jagn1 Xpo4 Comtd1 Rpl22 Timm44 Rbsn Actr8 Ubiad1 Tial1 Plekhg1 Ndufb8 Relb Dzip3 Cip2a
Timm17a Timm21 Srebf2 Fbxo15 Nol10 Ddx47 Top3a Smcr8 Fus Uqcrc1 Eef1e1 Cox20 Tsnaxip1 Ranbp10 Cbr4 Thoc1 Vps4b Taf7 Ppp4r3a Clcn4 Rbm26 Rufy1 Zfp317 Rps24 Zdhhc17
Mtbp Mrpl13 Vps29 Rad9b Gsto2 Thumpd3 Rbm25 Nol11 Gk5 Slc18a1 Atp6v1b2 Canx Tut1 Stam Rplp0 Lemd3 Acbd6 Sgo1 Haus6 Zfp770 Psmb6 Msl2 Hnrnpf Gnpat Fsaf1
Endov Dhps Hspa5 Sdf4 Gpr19 B3galt6 Atic Ptpn2 Kat7 Emsy Pfdn1 Eef2 Usp37 Exosc8 Cops9 Cnot9 Alg5 Sfi1 Cops3 Acin1 1700123O20Rik Vac14 Ube4b Zscan25 Acsf3
Ndufaf1 Wdr36 Ndufs2 Abraxas1 Hook2 U2af1 Eefsec Pot1a Mterf1b Tmem94 Tcf12 Hyou1 Eif3f Dhx36 Dtd1 Rab33b Tomm40l Apoa2 Parl Atxn7l2 Ruvbl1 Cdc23 Cdc50a Fbxo28 Usp8
Lars2 Tax1bp3 Emc6 Iba57 Samm50 Gabpb1 Cap1 Nufip1 Gpalpp1 Ndufa10 Gid8 Coa8 Bag5 Pcmt1 Ubap2l Otub1 Hspa8 Ltap1 Cdc16 Zmat2 Mdm4 Rfx3 Alg1 Hnrnpa1 Cln3
Cbx5 Tent2 Lman2 Zbtb8os Rbbp4 Wrap53 Trp53 Fkbp1a Nsun3 Rfesd Sf3b4 Usp47 Dedd Raver1 Polr3d Rnps1 Tubgcp3 Rlf Prnp Prn Eif4a3 Rapgef1 Gars1 Rdh14 Naa25
Ints13 Fgfr1op2 Cox7a2 Rwdd1 Tor1aip2 Exosc4 Brca2 Mak16 Dnajc7 Phf12 Pigk Cnot1 Prkdc Mcm4 Oip5 Nusap1 Kansl2 Ppp1r21 Lats1 Nol12 Fnip1 Arhgap35 Clk4 BC049762 2310057M21Rik
Cltc Prrc2c Mdm2 Hif1a Dctn4 Psma2 Mrpl32 Pum2 Pcf11 Cand1 Hexim1 Cdpf1 Prpf8 Nudt1 Nprl3 Cops7a Kdm5c Ctcf Zpbp Spata17 Gpatch2 Phax Aplp2 Aldh7a1 Setd5
Topbp1 Tbrg4 Map2k7 Fam162a Mix23 Pggt1b Sec61a2 Scaper Psmc5 Ftsj3 Yae1d1 Cpeb4 Rpp30 Pes1 Ogfod1 Nudt21 Gtf2h3 Eif2b1 9530068E07Rik Rab11b Polr3b Arid4a Eif4g3 Fam227b Dtwd1
Rmp24 Zfp729a Rad54l2 Exoc3 Txnl4a Naa12 Nup54 Ncaph2 Lmf2 Aven Cdt1 Nifk Slc39a9 Erh Epc2 Trir Ovca2 Stxbp4 Cox11 Tmem129 Tacc3 Ppp1ccb Zfp148 Zbtb41 Prdm2
Wdr48 Sumo2 Tsen15 Med24 Psmb1 Golga7 Spryd4 Kdm4d Cwc15 Ppp1r7 Pask Nisch Tmem214 Ppp1cc Hspa4 Mtx3 Ift27 Trpm7 Ptp4a1 Tex30 Nsmce4a Morc3 Cyth2 Tmed9 Ubn2
